Organism: Caenorhabditis elegans
Source: WormCat

Genes (12):
let-611 rpc-1 rpc-11 rpc-2 rpc-25 tftc-1 tftc-3 tftc-5 vep-1 W06E11.1 W09C3.4 Y47G6A.9

Category: Transcription: general machinery: RNA Pol III
